Organism: Homo sapiens
Source: Harmonizome
Gene-disease associations curated from genetic association studies

IL4R (atopic eczema; A dermatitis that is a chronically relapsing inflammatory allergic response located_in the skin that causes itching and flaking. (Human Disease Ontology, DOID_3310))
CBS, MTHFR, MTR (coronary stenosis; hyperhomocysteinemia; disease cluster belonging to disease group cardiovascular (Genetic Association Database))
SERPINE1 (glucose tolerance; lipids; fibrinogen; hematology indices; disease cluster belonging to disease group metabolic (Genetic Association Database))
APOE (dementia; memory disorders; disease cluster belonging to disease group neurological (Genetic Association Database))
APC (severe desmoid phenotype; disease cluster belonging to disease group other (Genetic Association Database))
CLINT1, DRD4 (psychotic disorders)
COMT (psychiatric manifestations of velo-cardio-facial syndrome; disease cluster belonging to disease group cardiovascular (Genetic Association Database))
NFE2L2, PTGS1 (peptic ulcer; An ulcer of the gastrointestinal tract. (Human Phenotype Ontology, HP_0004398))
GNB3 (grade ii hypertension; disease cluster belonging to disease group cardiovascular (Genetic Association Database))
ESR1 (psychoses; neuroticism; disease cluster belonging to disease group psych (Genetic Association Database))
TGFB1, TNF (liver graft rejection; disease cluster belonging to disease group unknown (Genetic Association Database))
HFE (arthralgia; chondrocalcinosis; degenerative arthropathy ; hemochromatosis; osteoarthritis; disease cluster belonging to disease group unknown (Genetic Association Database))
HLA-DQA1, HLA-DRB1 (autoimmune diseases; myasthenia gravis; disease cluster belonging to disease group immune (Genetic Association Database))
EPHX1 (cirrhosis; hepatocellular carcinoma; hepatitis; disease cluster belonging to disease group unknown (Genetic Association Database))
APOB, LDLR (chromosome disorders; fam hyperbetalipoproteinaemia; hyperlipoproteinemia type ii; disease cluster belonging to disease group unknown (Genetic Association Database))
APOE, LPL (complication, cardiovascular pregnancy; pregnancy complications, cardiovascular; disease cluster belonging to disease group cardiovascular (Genetic Association Database))
DRD2, SLC6A4 (alcoholism; cirrhosis; disease cluster belonging to disease group chemdependency (Genetic Association Database))
ACE, APOE (multidimensional impairment; disease cluster belonging to disease group aging (Genetic Association Database))
FHIT (tumour kinetics and chromosomal instability; disease cluster belonging to disease group cancer (Genetic Association Database))
COMT, DDC, HTR2C, SSTR5 (bipolar affective disorder.)
VWF (von willebrand's disease; A coagulation protein disease that is a hereditary abnormality which slows the blood clotting process. It arises from a qualitative or quantitative deficiency of von Willebrand factor (vWF), a multimeric protein that is required for platelet adhesion. (Human Disease Ontology, DOID_12531))
HCRTR2, HTT (sleep disorders; tourette syndrome; disease cluster belonging to disease group unknown (Genetic Association Database))
APOA2 (apo a-ii gene polymorphism; disease cluster belonging to disease group other (Genetic Association Database))
IL18 (liver disease severity; disease cluster belonging to disease group unknown (Genetic Association Database))
TNF (asthma; tuberculosis; disease cluster belonging to disease group unknown (Genetic Association Database))
PTEN (cowden syndrome)
HLA-B (brucellosis; degenerative arthropathy ; osteoarthritis; disease cluster belonging to disease group infection (Genetic Association Database))
LPL (hypertension; hypertriglyceridemia; disease cluster belonging to disease group cardiovascular (Genetic Association Database))
SERPINE1 (plasminogen activator inhibitor-1; tissue-type plasminogen activator; disease cluster belonging to disease group metabolic (Genetic Association Database))
IL10RB (scleroderma, diffuse)

Collection: GAD Gene-Disease Associations
